Compound: PD228273
Species: Homo sapiens
Database: Probes & Drugs

Targets (10):
- MAPT (microtubule associated protein tau): biochemical pActivity 5.1
- FFP: biochemical pActivity 5.1
- FBXO3 (F-box protein 3): biochemical pActivity 5.5
- HSD17B10 (hydroxysteroid 17-beta dehydrogenase 10): biochemical pActivity 5.15
- ALDH1A1 (aldehyde dehydrogenase 1 family member A1): biochemical pActivity 4.6
- HPGD (15-hydroxyprostaglandin dehydrogenase): biochemical pActivity 4.4
- ALOX15 (arachidonate 15-lipoxygenase): biochemical pActivity 5.5
- KDM4E (lysine demethylase 4E): biochemical pActivity 4.4
- AMPC: biochemical pActivity 4.6
- TGR: biochemical pActivity 4.45
